Gene set: SPATA3-AS1
Species: Homo sapiens
Database: Enrichr library lncHUB lncRNA Co-Expression
Set type: genes whose expression correlates most with the named gene across public RNA-seq samples
Resource: https://amp.pharm.mssm.edu/lnchub/

Genes (100):
COX19 EPB41L2 REPIN1 KLHL25 SRI CDH17 SAPCD2 GPX2 SLC26A6 FARSB CDX1 PAQR8 NEK3 C1QBP CCNI2 PDSS1 KIF21B HNF4A HEPH NOX1 EIF2S2 MISP GMDS GPA33 MNX1
C5orf52 ASIC1 AKAP1 LGALS4 UGT8 DPP10 METAP1D EPHB2 ADAP1 R3HDML CCDC192 ANKRD40CL FAM3D GPATCH2L MYO7B FOXD2 TRABD2A MARCHF3 AGPAT5 EMC8 PDX1 CDX2 GPSM2 RUBCNL SMAGP
EEF1B2 NOXO1 CENPV IL22RA1 EPS8L3 YAE1 TNFRSF11A EPCAM GPR35 MUC13 HPDL VIL1 ASCL2 C9orf40 CLIP2 B3GNT3 KLHL23 FUT4 EFNA2 SATB2 MARS2 SOX9 GUCY2C RNF43 ANKS4B
SPATA2 ATP10B PKP2 FUT5 POF1B CEACAM5 TMEM45B FUT3 TSPAN8 CAPN10 CDK8 SKA3 MON1A THOP1 DAGLA FERMT1 NRARP TRIM15 XK NLGN3 BCL2L14 DOT1L SLC35E4 SPIRE2 CDCA7
